palmitoyl-[glycerolipid] 3-(E)-desaturase activity
Arabidopsis thaliana, Gene Ontology annotations

Catalysis of the reaction: a 1-acyl-2-hexadecanoyl-glycerolipid + 2 H+ + O2 + 2 reduced [2Fe-2S]-[ferredoxin] = a 1-acyl-2-[(3E)-hexadec-3-enoyl]-glycerolipid + 2 H2O + 2 oxidized [2Fe-2S]-[ferredoxin]. The this activity introduces an unusual trans double bond at carbon 3 of a palmitoyl group attached to the sn-2 position of glycerolipids.

Identifier: GO:0102654
Parent terms: is a oxidoreductase activity, acting on paired donors, with oxidation of a pair of donors resulting in the reduction of molecular oxygen to two molecules of water
Aspect: molecular function
Evidence codes: IBA biological aspect of ancestor; IDA direct assay; IEA electronic annotation; IMP mutant phenotype

Genes annotated directly (3):
- AT1G62190 (Kua-ubiquitin conjugating enzyme hybrid localization domain-containing protein): enables, IBA
- AT2G22890 (Kua-ubiquitin conjugating enzyme hybrid localization domain-containing protein): enables, IBA
- FADA (fatty acid desaturase A): enables, IDA PMID:19682287; IMP PMID:19682287; IEA; IBA
